Organism: Homo sapiens
Source: Probes & Drugs

Targets (12):
- PAK4 (p21 (RAC1) activated kinase 4): inhibitor; biochemical pActivity 6.13
- LATS1 (large tumor suppressor kinase 1): inhibitor; biochemical pActivity 6.4
- AKT1 (AKT serine/threonine kinase 1): inhibitor; biochemical pActivity 7.92
- PKN3 (protein kinase N3): inhibitor; biochemical pActivity 8.61
- AKT2 (AKT serine/threonine kinase 2): inhibitor; biochemical pActivity 7.1
- PRKX (protein kinase cAMP-dependent X-linked catalytic subunit): inhibitor; biochemical pActivity 6.45
- PRKCH (protein kinase C eta): inhibitor
- PKN1 (protein kinase N1): inhibitor; biochemical pActivity 6.17
- PRKCQ (protein kinase C theta): inhibitor; biochemical pActivity 5.78
- GSK3B (glycogen synthase kinase 3 beta): inhibitor; biochemical pActivity 7.04; cellular pActivity 5.58
- GSK3A (glycogen synthase kinase 3 alpha): inhibitor; biochemical pActivity 7.15
- PRKG1 (protein kinase cGMP-dependent 1): inhibitor; biochemical pActivity 5.86

Compound: GSK949675
